Organism: Canis lupus familiaris
Source: Gene Ontology annotations
Aspect: biological process
Evidence codes: IEA electronic annotation

Genes annotated directly (1):
- FOXP2 (forkhead box P2): involved in, IEA

GO term: putamen development
The progression of the putamen over time from its initial formation until its mature state. The putamen is the lens-shaped basal ganglion involved with control of voluntary movement in the brain.
Identifier: GO:0021758
Parent terms: is a neural nucleus development; part of striatum development
